# PMC10671144__F1

Organism: Homo sapiens
Source: Harmonizome dataset PFOCR Pathway Figure Associations 2024
Set type: pathway
Association: protein-pathway associations extracted from figures in published literature
Measurement: association by literature curation

Carboplatin molecular network in cancer (Pathway Figure Optical Character Recognition, )

Genes (17):
SREBF1, RUNX2, BRCA1, PDX1, SMAD2, ESR1, NR4A1, EP300, CDKN1B, EZH2, TP63, NFKB1, CDKN1A, TBX21, TAL1, JUN, RELA

Study: PMC10671144
Link: https://pfocr.wikipathways.org/figures/PMC10671144__F1.html
